Organism: Escherichia coli K-12
Source: Gene Ontology annotations
Aspect: biological process
Evidence codes: IBA biological aspect of ancestor

Genes annotated directly (1):
- sucC: involved in, IBA

GO term: succinyl-CoA metabolic process
The chemical reactions and pathways involving succinyl-CoA, a compound composed of the monovalent acyl group 3-carboxypropanoyl, derived from succinic acid by loss of one OH group, linked to coenzyme A.
Identifier: GO:0006104
Synonyms: succinyl-CoA metabolism
Parent terms: is a acyl-CoA metabolic process
